GO term: substantia propria of cornea development
Species: Gallus gallus
Database: Gene Ontology annotations
Description: The process whose specific outcome is the progression of a substantia propria of cornea over time, from its formation to the mature structure.
Identifier: GO:1903701
Synonyms: corneal stroma development; stroma of cornea development
Parent terms: is a animal gross anatomical part developmental process
Aspect: biological process
Evidence codes: IEA electronic annotation

Genes annotated directly (1):
- TGFB2 (transforming growth factor beta 2): involved in, IEA
